Organism: Rattus norvegicus
Source: miEAA, GO Annotations mature

microRNAs (3):
rno-miR-17-5p, rno-miR-199a-5p, rno-miR-208a-3p

microRNA set: positive regulation of cardiac muscle hypertrophy in response to stress (GO:1903244)
